Relations of Homo sapiens TOR1B in curated interaction databases, through Pathway Commons

TOR1B interacts with ADPGK (IntAct/BioGRID) [PMID 28514442, 33961781]; ALPP (BioGRID) [PMID 33961781]; BTNL2 (BioGRID) [PMID 33961781]; CANX (BioGRID) [PMID 35271311]; CBLN4 (BioGRID) [PMID 33961781]; CCDC33 (BioGRID) [PMID 33961781]; CD1B (IntAct/BioGRID) [PMID 26186194, 28514442, 33961781]; CEACAM8 (BioGRID) [PMID 33961781]; CFC1 (BioGRID) [PMID 33961781]; CFTR (IntAct) [PMID 35156780]; CLEC12B (BioGRID) [PMID 33961781]; CLGN (BioGRID) [PMID 33961781]; CRLF1 (BioGRID) [PMID 33961781]; DDX39A (BioGRID) [PMID 32393512]; DNAJB9 (BioGRID) [PMID 33961781]; DNASE1L1 (BioGRID) [PMID 33961781]; EDN3 (BioGRID) [PMID 33961781]; EIF2S2 (BioGRID) [PMID 33961781]; FBXO27 (BioGRID) [PMID 33961781]; FBXO6 (IntAct/BioGRID) [PMID 22268729, 26186194, 28514442, 32409323, 33961781]; GGH (BioGRID) [PMID 33961781]; GHITM (IntAct/BioGRID) [PMID 26186194, 28514442, 33961781]; GIMAP2 (IntAct/BioGRID) [PMID 26186194, 28514442, 33961781]; H2AX (IntAct/BioGRID) [PMID 20000738]; HLA-DPA1 (IntAct/BioGRID) [PMID 26186194, 28514442, 33961781].
TOR1B interacts with HSCB (IntAct/BioGRID) [PMID 28380382]; HSPA5 (BioGRID) [PMID 33961781]; IDS (BioGRID) [PMID 33961781]; IFNE (BioGRID) [PMID 33961781]; KLRG2 (IntAct/BioGRID) [PMID 28514442]; LIPG (BioGRID) [PMID 33961781]; LLCFC1 (BioGRID) [PMID 33961781]; LMAN2 (BioGRID) [PMID 33961781]; LMAN2L (IntAct/BioGRID) [PMID 28514442, 33961781]; LY86 (BioGRID) [PMID 33961781]; MFAP4 (BioGRID) [PMID 33961781]; MGAT4C (IntAct/BioGRID) [PMID 28514442, 33961781]; NCR3 (BioGRID) [PMID 33961781]; NRSN1 (BioGRID) [PMID 33961781]; PDGFRA (BioGRID) [PMID 33961781]; PRG2 (BioGRID) [PMID 33961781]; SDF2L1 (BioGRID) [PMID 33961781]; SFTPC (BioGRID) [PMID 33961781]; TGOLN2 (BioGRID) [PMID 35696571]; TMEM106A (BioGRID) [PMID 33961781]; TMEM106B (BioGRID) [PMID 33545068]; TMEM59 (BioGRID) [PMID 33961781]; TMEM87A (BioGRID) [PMID 33961781]; TNFSF8 (IntAct/BioGRID) [PMID 28514442, 33961781]; TOR1A (BioGRID/HPRD) [PMID 15147511, 33961781].
TOR1B interacts with TOR1AIP1 (IntAct/DIP) [PMID 20457914, 23569223]; TOR1AIP2 (IntAct/BioGRID) [PMID 23569223, 24275647]; TRGV3 (BioGRID) [PMID 33961781]; TRIM67 (BioGRID) [PMID 36215168]; VEGFD (BioGRID) [PMID 33961781].
TOR1B is in a complex with TOR1A (CORUM) [PMID 15147511].